T Helper2 (Th2) Cell Undefined Human
Homo sapiens, Enrichr library CellMarker 2024

Set type: marker genes of a cell type
Resource: http://bio-bigdata.hrbmu.edu.cn/CellMarker/

Genes (20):
CCR3, CCR4, CCR7, CCR8, CD4, CXCR4, GATA3, HAVCR1, ICOS, IL10, IL13, IL2, IL4, IL5, IL6, IL9, IRF4, PTGDR2, STAT5A, STAT6
